Structure: mesothoracic leg sensillum
Species: Drosophila melanogaster
Database: Alliance of Genome Resources curated wild-type expression
Description: Any sensillum (FBbt:00007152) that is part of some mesothoracic leg (FBbt:00004685).
Identifier: FBbt:00004362
Parent terms: is a leg sensillum; is a adult mesothoracic sensillum; part of mesothoracic leg
Child terms with annotated genes: mesothoracic leg taste bristle (3); mesothoracic tibial trichoid sensillum (1); mesothoracic leg mechanosensory bristle (2); mesothoracic tibial sense organ (1)

Genes expressed here (1):
- dsx (doublesex): (adult stage, in situ reporter) PMID:24991959

Further genes annotated to more specific terms (6):
Gr68a Desi NaCP60E Obp57d Ir52a Obp57e
